Organism: Mus musculus
Source: CellMarker 2.0
Tissue: Pancreatic islet
Condition: normal

Marker genes (2):
- CD8: experiment (PMID 31740819)
- Gzmk (granzyme K): experiment (PMID 31740819)

Cell type: Effector CD8 T cell, Pancreatic islet
Cell Ontology: CL:0001050
Papers: Fast, sensitive, and accurate integration of single cell data with Harmony. Nature methods 2019 (PMID 31740819)
